Organism: Mus musculus
Source: Gene Ontology annotations
Aspect: molecular function
Evidence codes: IEA electronic annotation; ISO sequence orthology

Genes annotated directly (1):
- Slc6a3 (solute carrier family 6 (neurotransmitter transporter, dopamine), member 3): enables, ISO; IEA

Genes annotated directly: enables, ISO (4):
- Adrb1 (adrenergic receptor, beta 1)
- Aldh9a1 (aldehyde dehydrogenase 9, subfamily A1)
- Hmbs (hydroxymethylbilane synthase)
- Hrh3 (histamine receptor H3)

Further genes annotated to more specific terms (15):
- Htr1f (5-hydroxytryptamine (serotonin) receptor 1F)
- Maoa (monoamine oxidase A)
- Htr1b (5-hydroxytryptamine (serotonin) receptor 1B)
- Htr2b (5-hydroxytryptamine (serotonin) receptor 2B)
- Htr1d (5-hydroxytryptamine (serotonin) receptor 1D)
- Htr3a (5-hydroxytryptamine (serotonin) receptor 3A)
- Htr1a (5-hydroxytryptamine (serotonin) receptor 1A)
- Htr2a (5-hydroxytryptamine (serotonin) receptor 2A)
- Amd1 (S-adenosylmethionine decarboxylase 1)
- Sat1 (spermidine/spermine N1-acetyl transferase 1)
- Slc6a4 (solute carrier family 6 (neurotransmitter transporter, serotonin), member 4)
- Htr4 (5 hydroxytryptamine (serotonin) receptor 4)
- Htr2c (5-hydroxytryptamine (serotonin) receptor 2C)
- Satl1 (spermidine/spermine N1-acetyl transferase-like 1)
- Amd2 (S-adenosylmethionine decarboxylase 2)

GO term: amine binding
Binding to an amine, a weakly basic organic compound that contains an amino or a substituted amino group.
Identifier: GO:0043176
Parent terms: is a binding
Child terms with annotated genes: polyamine binding (4); serotonin binding (11); 1-(4-iodo-2,5-dimethoxyphenyl)propan-2-amine binding (2)
